guanine transport
Schizosaccharomyces pombe, Gene Ontology annotations

The directed movement of guanine, 2-amino-6-hydroxypurine, into, out of or within a cell, or between cells, by means of some agent such as a transporter or pore.

Identifier: GO:0015854
Parent terms: is a purine nucleobase transport
Child terms with annotated genes: guanine transmembrane transport (2)
Aspect: biological process
Evidence codes: IBA biological aspect of ancestor

Genes annotated directly (1):
- SPOM_SPBC887.17 (transmembrane transporter): involved in, IBA

Further genes annotated to more specific terms (1):
- ggc1 (guanine nucleotide transporter)
